regulation of synapse organization
Canis lupus familiaris, Gene Ontology annotations

Any process that modulates the physical form of a synapse, the junction between a neuron and a target (neuron, muscle, or secretory cell).

Identifier: GO:0050807
Synonyms: regulation of synapse organisation; regulation of synapse structure
Parent terms: is a regulation of cellular component organization; part of regulation of synapse structure or activity
Regulates: regulates synapse organization
Child terms with annotated genes: regulation of synapse structural plasticity (4); regulation of synapse assembly (81); regulation of synapse maturation (15); regulation of presynapse organization (17); regulation of postsynapse organization (63); regulation of synaptic membrane adhesion (1); regulation of presynaptic membrane organization (1); regulation of neuromuscular junction development (5); regulation of modification of synaptic structure (10); regulation of synapse pruning (7); negative regulation of synapse organization (6)
Aspect: biological process
Evidence codes: IBA biological aspect of ancestor; IEA electronic annotation

Genes annotated directly (3):
- CAMK1 (calcium/calmodulin dependent protein kinase I): involved in, IBA
- NEDD4 (NEDD4 E3 ubiquitin protein ligase): involved in, IBA; IEA
- NEDD4L (NEDD4 like E3 ubiquitin protein ligase): involved in, IBA

Genes annotated directly: involved in, IEA (9):
- APOE (apolipoprotein E)
- CNTNAP4 (contactin associated protein family member 4)
- DAG1 (dystroglycan 1)
- GPR158 (G protein-coupled receptor 158)
- IGSF9 (immunoglobulin superfamily member 9)
- PTPRO (protein tyrosine phosphatase receptor type O)
- TNF (tumor necrosis factor)
- WNT3A (Wnt family member 3A)
- WNT5A (Wnt family member 5A)

Further genes annotated to more specific terms (140):
- ABHD17A (abhydrolase domain containing 17A, depalmitoylase)
- ABHD17B (abhydrolase domain containing 17B, depalmitoylase)
- ABHD17C (abhydrolase domain containing 17C, depalmitoylase)
- ABL1 (ABL proto-oncogene 1, non-receptor tyrosine kinase)
- ADAM10 (ADAM metallopeptidase domain 10)
- ADGRB3 (adhesion G protein-coupled receptor B3)
- AGO2 (argonaute RISC catalytic component 2)
- ANAPC2 (anaphase promoting complex subunit 2)
- ARHGAP33 (Rho GTPase activating protein 33)
- ARHGAP4 (Rho GTPase activating protein 4)
- ARHGAP44 (Rho GTPase activating protein 44)
- ARHGEF15 (Rho guanine nucleotide exchange factor 15)
- BDNF (brain derived neurotrophic factor)
- C1QL1 (complement C1q like 1)
- C1QL2 (complement C1q like 2)
- CACNA2D3 (calcium voltage-gated channel auxiliary subunit alpha2delta 3)
- CAPRIN1 (cell cycle associated protein 1)
- CAPRIN2 (caprin family member 2)
- CBLN1 (cerebellin 1 precursor)
- CCDC141 (coiled-coil domain containing 141)
- CDC20 (cell division cycle 20)
- CDK5 (cyclin dependent kinase 5)
- CDK5R1 (cyclin dependent kinase 5 regulatory subunit 1)
- CHRNA7 (cholinergic receptor nicotinic alpha 7 subunit)
- CLN3 (CLN3 lysosomal/endosomal transmembrane protein, battenin)
- CLSTN2 (calsyntenin 2)
- CLSTN3 (calsyntenin 3)
- CPEB3 (cytoplasmic polyadenylation element binding protein 3)
- CTNNA2 (catenin alpha 2)
- CTNNB1 (catenin beta 1)
- CUX2 (cut like homeobox 2)
- DAB2IP (DAB2 interacting protein)
- DACT1 (dishevelled binding antagonist of beta catenin 1)
- DBNL (drebrin like)
- DCTN1 (dynactin subunit 1)
- DLGAP4 (DLG associated protein 4)
- DOCK10 (dedicator of cytokinesis 10)
- DVL1 (dishevelled segment polarity protein 1)
- EGLN1 (egl-9 family hypoxia inducible factor 1)
- EIF4G1 (eukaryotic translation initiation factor 4 gamma 1)
- EPHA4 (EPH receptor A4)
- EPHA7 (EPH receptor A7)
- EPHB1 (EPH receptor B1)
- EPHB2 (EPH receptor B2)
- EPHB3 (EPH receptor B3)
- FAM107A (family with sequence similarity 107 member A)
- FGF22 (fibroblast growth factor 22)
- FZD1 (frizzled class receptor 1)
- GHRL (ghrelin and obestatin prepropeptide)
- GNA13 (G protein subunit alpha 13)
- GPC4 (glypican 4)
- GRID1 (glutamate ionotropic receptor delta type subunit 1)
- GRID2 (glutamate ionotropic receptor delta type subunit 2)
- GRIPAP1 (GRIP1 associated protein 1)
- ICAM5 (intercellular adhesion molecule 5)
- IL1RAP (interleukin 1 receptor accessory protein)
- IL1RAPL1 (interleukin 1 receptor accessory protein like 1)
- IL1RAPL2 (interleukin 1 receptor accessory protein like 2)
- INS (insulin)
- IQSEC2 (IQ motif and Sec7 domain ArfGEF 2)
- ITGB1 (integrin subunit beta 1)
- KCNK13 (potassium two pore domain channel subfamily K member 13)
- KIF5B (kinesin family member 5B)
- LHFPL4 (LHFPL tetraspan subfamily member 4)
- LIN7A (lin-7 homolog A, crumbs cell polarity complex component)
- LIN7B (lin-7 homolog B, crumbs cell polarity complex component)
- LIN7C (lin-7 homolog C, crumbs cell polarity complex component)
- LOC479600 (beta-catenin-interacting protein 1)
- LRFN4 (leucine rich repeat and fibronectin type III domain containing 4)
- LRFN5 (leucine rich repeat and fibronectin type III domain containing 5)
- LRP4 (LDL receptor related protein 4)
- LRRC4B (leucine rich repeat containing 4B)
- LRRK2 (leucine rich repeat kinase 2)
- LRRTM3 (leucine rich repeat transmembrane neuronal 3)
- LRTM2 (leucine rich repeats and transmembrane domains 2)
- LZTS3 (leucine zipper tumor suppressor family member 3)
- MAP1B (microtubule associated protein 1B)
- MDGA1 (MAM domain containing glycosylphosphatidylinositol anchor 1)
- MYCBP2 (MYC binding protein 2)
- NAE1 (NEDD8 activating enzyme E1 subunit 1)
- NECTIN3 (nectin cell adhesion molecule 3)
- NEDD8 (NEDD8 ubiquitin like modifier)
- NEFL (neurofilament light chain)
- NEURL1 (neuralized E3 ubiquitin protein ligase 1)
- NEUROD2 (neuronal differentiation 2)
- NGEF (neuronal guanine nucleotide exchange factor)
- NLGN1 (neuroligin 1)
- NRN1 (neuritin 1)
- NRP2 (neuropilin 2)
- NTN1 (netrin 1)
- NTNG2 (netrin G2)
- OGT (O-linked N-acetylglucosamine (GlcNAc) transferase)
- OPCML (opioid binding protein/cell adhesion molecule like)
- PDXP (pyridoxal phosphatase)
- PLPPR4 (phospholipid phosphatase related 4)
- PLXNC1 (plexin C1)
- PPFIA2 (PTPRF interacting protein alpha 2)
- PPP1R9B (protein phosphatase 1 regulatory subunit 9B)
- PRICKLE1 (prickle planar cell polarity protein 1)
- PRMT8 (protein arginine methyltransferase 8)
- PRNP (prion protein)
- PSEN1 (presenilin 1)
- PTK2B (protein tyrosine kinase 2 beta)
- PTPN13 (protein tyrosine phosphatase non-receptor type 13)
- PTPRS (protein tyrosine phosphatase receptor type S)
- RAB17 (RAB17, member RAS oncogene family)
- RAC3 (Rac family small GTPase 3)
- RAP2A (RAP2A, member of RAS oncogene family)
- RHOB (ras homolog family member B)
- RHOG (ras homolog family member G)
- RPS6KA5 (ribosomal protein S6 kinase A5)
- RTN4 (reticulon 4)
- S1PR2 (sphingosine-1-phosphate receptor 2)
- SARM1 (sterile alpha and TIR motif containing 1)
- SEMA3F (semaphorin 3F)
- SEMA4A (semaphorin 4A)
- SEMA4C (semaphorin 4C)
- SEMA7A (semaphorin 7A)
- SETD5 (SET domain containing 5)
- SHANK3 (SH3 and multiple ankyrin repeat domains 3)
- SLITRK1 (SLIT and NTRK like family member 1)
- SLITRK2 (SLIT and NTRK like family member 2)
- SLITRK3 (SLIT and NTRK like family member 3)
- SLITRK4 (SLIT and NTRK like family member 4)
- SLITRK5 (SLIT and NTRK like family member 5)
- SLITRK6 (SLIT and NTRK like family member 6)
- SNCA (synuclein alpha)
- SNX27 (sorting nexin 27)
- SRCIN1 (SRC kinase signaling inhibitor 1)
- SRGAP1 (SLIT-ROBO Rho GTPase activating protein 1)
- SRGAP2 (SLIT-ROBO Rho GTPase activating protein 2)
- SRGAP3 (SLIT-ROBO Rho GTPase activating protein 3)
- SRPX2 (sushi repeat containing protein X-linked 2)
- SYNDIG1 (synapse differentiation inducing 1)
- TANC1 (tetratricopeptide repeat, ankyrin repeat and coiled-coil containing 1)
- TANC2 (tetratricopeptide repeat, ankyrin repeat and coiled-coil containing 2)
- UBE2M (ubiquitin conjugating enzyme E2 M)
- VPS35 (VPS35 retromer complex component)
- VSTM5 (V-set and transmembrane domain containing 5)
- ZDHHC17 (zinc finger DHHC-type palmitoyltransferase 17)
